Structure: germarium region 2b
Species: Drosophila melanogaster
Database: Alliance of Genome Resources curated wild-type expression
Description: Posterior region of germarium region 2. Individual cysts in this region have been fully separated by inwardly migrating follicle cells.
Identifier: FBbt:00004871
Parent terms: is a portion of tissue; is a female-specific anatomical entity; part of germarium region 2

Genes expressed here (31):
- bic (bicaudal): (adult stage, northern) PMID:10631177; (oogenesis, northern) PMID:10631177
- BicC (Bicaudal C): (adult stage, northern) PMID:7538070; (oogenesis, northern) PMID:7538070
- btz (barentsz): (oogenesis, immunohistochemistry) PMID:11481346; (adult stage, immunohistochemistry) PMID:11481346
- capu (cappuccino): (oogenesis, northern) PMID:7590229
- cup (cup): (adult stage, immunohistochemistry) PMID:19101615; (adult stage, northern) PMID:9118812; 1 more
- dany (distal antenna-young): (oogenesis, in situ reporter) PMID:27288507
- DCTN1-p150 (Dynactin 1, p150 subunit): (oogenesis, immunohistochemistry) PMID:7593168; (adult stage, immunohistochemistry) PMID:7593168
- egh (egghead): (adult stage, northern) PMID:9012507; (oogenesis, northern) PMID:9012507
- egl (egalitarian): (oogenesis, immunohistochemistry) PMID:12225669
- Eip75B (Ecdysone-induced protein 75B): (adult stage, transcript expression) PMID:16211082; (oogenesis, transcript expression) PMID:16211082
- fng (fringe): (adult stage, RNA in situ) PMID:11034906; (oogenesis, RNA in situ) PMID:11034906
- gcl (germ cell-less): (oogenesis, immunohistochemistry) PMID:19393317
- grk (gurken): (adult stage, western) PMID:8951789; (oogenesis, western) PMID:8951789
- Hsp83 (Heat shock protein 83): (adult stage, immunohistochemistry) PMID:19101615
- hts (hu li tai shao): (adult stage, immunohistochemistry) PMID:7925006; (oogenesis, immunohistochemistry) PMID:7925006
- if (inflated): (oogenesis, immunohistochemistry) PMID:18725542
- LanA (Laminin A): (oogenesis, immunohistochemistry) PMID:18725542
- mew (multiple edematous wings): (oogenesis, immunohistochemistry) PMID:18725542
- mys (myospheroid): (oogenesis, immunohistochemistry) PMID:18725542
- osk (oskar): (adult stage, transcript expression) PMID:1959135; (oogenesis, transcript expression) PMID:1959135
- park (parkin): (oogenesis, immunohistochemistry) PMID:20869429
- Pdi (Protein disulfide isomerase): (oogenesis, in situ reporter) PMID:17327273; (adult stage, in situ reporter) PMID:17327273
- piwi (P-element induced wimpy testis): (oogenesis, RNA in situ) PMID:9851978; (adult stage, RNA in situ) PMID:9851978
- Rbp9 (RNA-binding protein 9): (adult stage, immunohistochemistry) PMID:23884443; (oogenesis, immunohistochemistry) PMID:23884443
- shu (shutdown): (adult stage, RNA in situ) PMID:10978289; (oogenesis, RNA in situ) PMID:10978289
- su(Hw) (suppressor of Hairy wing): (oogenesis, immunohistochemistry) PMID:23884443; (adult stage, immunohistochemistry) PMID:23884443
- Syx1A (Syntaxin 1A): (adult stage, immunohistochemistry) PMID:8978057; (oogenesis, immunohistochemistry) PMID:8978057
- TER94 (Transitional endoplasmic reticulum 94): (adult stage, immunohistochemistry) PMID:10656772; (oogenesis, immunohistochemistry) PMID:10656772
- toc (toucan): (oogenesis, in situ reporter) PMID:9362455; (adult stage, in situ reporter) PMID:9362455
- tos (tosca): (oogenesis, northern) PMID:8812111; (adult stage, northern) PMID:8812111
- trol (terribly reduced optic lobes): (oogenesis, RNA in situ) PMID:12203732
